Curated Gene Ontology annotations of one organism
Evidence codes: ISS sequence or structural similarity

T-helper 1 type immune response (biological process, GO:0042088)
- mhc-DRB (Ig-like domain-containing protein): involved in, ISS

detection of bacterium (biological process, GO:0016045)
- mhc-DRB: involved in, ISS in interaction with taxon 1280

humoral immune response (biological process, GO:0006959)
- mhc-DRB: involved in, ISS

immune response (biological process, GO:0006955)
- mhc-DRB: involved in, ISS

negative regulation of T cell proliferation (biological process, GO:0042130)
- mhc-DRB: involved in, ISS

negative regulation of type II interferon production (biological process, GO:0032689)
- mhc-DRB: involved in, ISS

positive regulation of insulin secretion involved in cellular response to glucose stimulus (biological process, GO:0035774)
- mhc-DRB: involved in, ISS

protein tetramerization (biological process, GO:0051262)
- mhc-DRB: involved in, ISS

regulation of interleukin-10 production (biological process, GO:0032653)
- mhc-DRB: involved in, ISS

regulation of interleukin-4 production (biological process, GO:0032673)
- mhc-DRB: involved in, ISS

peptide antigen binding (molecular function, GO:0042605)
- mhc-DRB: enables, ISS

external side of plasma membrane (cellular component, GO:0009897)
- mhc-DRB: located in, ISS

Organism: Pan troglodytes verus
